Organism: Danio rerio
Source: Gene Ontology annotations
Aspect: molecular function
Evidence codes: IEA electronic annotation

Genes annotated directly (3):
- ackr4a: enables, IEA
- ackr4b: enables, IEA
- ackr3a: enables, IEA

Further genes annotated to more specific terms (20):
itgb1a, xcr1a.1, ccr12b.2, ccr6a, cxcr2, ccr9a, xcr1b.3, ccr6b, cxcr3.1, si:ch211-207g17.3, cxcr3.2, rxfp3.3a3, ccr12a, cxcr3.3, rxfp3.3a2, rxfp3.3a1, ccr9b, ccr2, rxfp3.2a, si:cabz01093077.1

GO term: chemokine binding
Binding to a chemokine. Chemokines are a family of small chemotactic cytokines; their name is derived from their ability to induce directed chemotaxis in nearby responsive cells. All chemokines possess a number of conserved cysteine residues involved in intramolecular disulfide bond formation. Some chemokines are considered pro-inflammatory and can be induced during an immune response to recruit cells of the immune system to a site of infection, while others are considered homeostatic and are involved in controlling the migration of cells during normal processes of tissue maintenance or development. Chemokines are found in all vertebrates, some viruses and some bacteria.
Identifier: GO:0019956
Parent terms: is a cytokine binding
Child terms with annotated genes: C-C chemokine binding (22); C-X3-C chemokine binding (1)
